ADP-ribose diphosphatase activity
Danio rerio, Gene Ontology annotations

Catalysis of the reaction: ADP-ribose + H2O = AMP + D-ribose 5-phosphate.

Identifier: GO:0047631
Synonyms: adenosine diphosphoribose pyrophosphatase activity; ADPR-PPase activity
Parent terms: is a pyrophosphatase activity
Aspect: molecular function
Evidence codes: IBA biological aspect of ancestor; IDA direct assay; IEA electronic annotation; ISS sequence or structural similarity

Genes annotated directly (2):
- adprm (ADP-ribose/CDP-alcohol diphosphatase, manganese dependent): enables, IDA PMID:22848751; IBA; IEA
- nudt9 (nudix (nucleoside diphosphate linked moiety X)-type motif 9): enables, IEA; IBA

Shown not to apply (1):
- trpm2 (transient receptor potential cation channel, subfamily M, member 2): enables, ISS
